microRNA set: mir-331
Organism: Rattus norvegicus
Source: miEAA, miRBase Family precursor

microRNAs (1):
rno-mir-331
